Organism: Canis lupus familiaris
Source: Gene Ontology annotations
Aspect: molecular function
Evidence codes: IBA biological aspect of ancestor; IEA electronic annotation; ISS sequence or structural similarity

Genes annotated directly (2):
- AQP1 (aquaporin 1): enables, ISS; IBA; IEA
- AQP2 (aquaporin 2): enables, IEA

Further genes annotated to more specific terms (5):
- AQP9 (aquaporin 9)
- AQP3 (aquaporin 3)
- AQP10 (aquaporin 10)
- AQP11 (aquaporin 11)
- AQP7 (aquaporin 7)

GO term: glycerol transmembrane transporter activity
Enables the transfer of glycerol from one side of a membrane to the other. Glycerol is 1,2,3-propanetriol, a sweet, hygroscopic, viscous liquid, widely distributed in nature as a constituent of many lipids.
Identifier: GO:0015168
Parent terms: is a carbohydrate transmembrane transporter activity; is a polyol transmembrane transporter activity
Child terms with annotated genes: glycerol channel activity (5)
